# Solute carrier family 41 (SLC41)

Organism: Homo sapiens
Source: HGNC gene groups

References: PMID:23506895.

Members (3):
- SLC41A1 (solute carrier family 41 member 1)
- SLC41A2 (solute carrier family 41 member 2)
- SLC41A3 (solute carrier family 41 member 3)

Identifier: HGNC group 2191
Parent terms: subgroup of Solute carrier families (SLC)
